Gene list: lfng
Organism: Homo sapiens
Source: Harmonizome dataset GeneRIF Biological Term Annotations
Set type: biological term
Association: gene-biological term associations from literature-supported statements describing functions of genes
Measurement: association by literature curation
LFNG O-fucosylpeptide 3-beta-N-acetylglucosaminyltransferase. This gene is a member of the fringe gene family which also includes radical and manic fringe genes. They all encode evolutionarily conserved glycosyltransferases that act in the Notch signaling pathway to define boundaries during embryonic development. While their genomic structure is distinct from other glycosyltransferases, fringe proteins have a fucose-specific beta-1,3-N-acetylglucosaminyltransferase activity that leads to elongation of O-linked fucose residues on Notch, which alters Notch signaling. This gene product is predicted to be a single-pass type II Golgi membrane protein but it may also be secreted and proteolytically processed like the related proteins in mouse and Drosophila (PMID: 9187150). Mutations in this gene have been associated with autosomal recessive spondylocostal dysostosis 3. Multiple transcript variants encoding different isoforms have been found for this gene. [provided by RefSeq, Oct 2009] (NCBI Entrez Gene Database, 3955)

Genes (2):
LFNG, MET
